# type I neuroblast

Organism: Drosophila melanogaster
Source: Alliance of Genome Resources curated wild-type expression

Neuroblast that divides asymmetrically to regenerate itself and produce a smaller ganglion mother cell that generates two daughter neurons. Many of these neuroblasts switch to type 0 division at some point during their development, to produce daughters that develop into neurons with no further division (Baumgardt et al., 2014).

Genes expressed here (9):
- aPKC (atypical protein kinase C): (larval stage, immunohistochemistry) PMID:23468593
- ase (asense): (early third instar larval stage, in situ reporter) PMID:23056424; (first instar larval stage, in situ reporter) PMID:23056424; 4 more
- insc (inscuteable): (larval stage, immunohistochemistry) PMID:23468593
- mir-ban (bantam): (larval stage, in situ reporter) PMID:28520736
- mira (miranda): (larval stage, immunohistochemistry) PMID:23468593
- numb (numb): (larval stage, immunohistochemistry) PMID:23468593
- pins (partner of inscuteable): (larval stage, immunohistochemistry) PMID:23468593
- RanGAP (Ran GTPase activating protein): (third instar larval stage, immunohistochemistry) PMID:30549175
- Rx (Retinal Homeobox): (adult stage, immunohistochemistry) PMID:22061480

Further genes annotated to more specific terms (2):
- tll (tailless)
- hth (homothorax)

Identifier: FBbt:00100532
Parent terms: is a neuroblast
Child terms with annotated genes: neuroblast DALv2 (1); neuroblast BAlc (1)
